# ragged-red muscle fibers

Organism: Homo sapiens
Source: Harmonizome dataset HPO Gene-Disease Associations
Set type: phenotype
Association: gene-phenotype associations by mapping disease genes to disease phenotypes
Measurement: association by data aggregation

An abnormal appearance of muscle fibers observed on muscle biopsy. Ragged red fibers can be visualized with Gomori trichrome staining as irregular and intensely red subsarcolemmal zones, whereas the normal myofibrils are green. The margins of affect fibers appear red and ragged. The ragged-red is due to the accumulation of abnormal mitochondria below the plasma membrane of the muscle fiber, leading to the appearance of a red rim and speckled sarcoplasm. (Human Phenotype Ontology, HP_0003200)

Genes (12):
- AIFM1 (apoptosis inducing factor mitochondria associated 1)
- BCS1L (BCS1 ubiquinol-cytochrome c reductase complex chaperone)
- COQ2 (coenzyme Q2, polyprenyltransferase)
- EARS2 (glutamyl-tRNA synthetase 2, mitochondrial)
- MYH7 (myosin heavy chain 7)
- POLG (DNA polymerase gamma, catalytic subunit)
- SDHA (succinate dehydrogenase complex flavoprotein subunit A)
- SDHAF1 (succinate dehydrogenase complex assembly factor 1)
- SLC25A4 (solute carrier family 25 member 4)
- TK2 (thymidine kinase 2)
- TWNK (twinkle mtDNA helicase)
- TYMP (thymidine phosphorylase)

Link: http://compbio.charite.de/hpoweb/showterm?id=HP:0003200
